Organism: Gallus gallus
Source: Gene Ontology annotations
Aspect: biological process
Evidence codes: IBA biological aspect of ancestor; IEA electronic annotation

Genes annotated directly (4):
- CNOT7 (CCR4-NOT transcription complex subunit 7): involved in, IEA
- PAN2 (PAN2 poly(A) specific ribonuclease subunit): involved in, IEA; IBA
- PAN3 (poly(A) specific ribonuclease subunit PAN3): involved in, IEA; IBA
- PNLDC1 (PARN like, ribonuclease domain containing 1): involved in, IBA; IEA

Genes annotated directly: involved in, IBA (7):
CNOT4, CNOT9, NOCT, PARN, PDE12, SAMD4A, ZFP36L2

GO term: nuclear-transcribed mRNA poly(A) tail shortening
Shortening of the poly(A) tail of a nuclear-transcribed mRNA from full length to an oligo(A) length.
Identifier: GO:0000289
Parent terms: is a nuclear-transcribed mRNA catabolic process; part of nuclear-transcribed mRNA catabolic process, deadenylation-dependent decay
